Gene list: PMC4975902-12864 2016 2842 MOESM12 ESM.xlsx-targets Of IRF8 In NSCLC-COX7C IRF8
Species: Homo sapiens
Database: Enrichr library Rummagene transcription factors
Study: PMC4975902
Set type: gene sets mined from supplementary tables of open-access papers
Resource: https://rummagene.com/

Genes (1562):
HOXB7, FBXL5, PDE3B, SYNCRIP, SMAD5, EGR4, POLG2, PHKG1, CCNB1, HMMR, SLC5A6, AMOTL2, BANF1, TLE4, NRDC, RRN3P2, TP53BP2, FKBP9, PDCL, PCCA, PHF21A, CYP4F2, SELL, COG4, GEM,
TIMELESS, SERPINB8, CREB1, ELK1, ATP8A1, EPHA3, MICU2, EXOSC9, ZBTB40, COX17, LIPA, H4C8, MPHOSPH10, ZNF324B, CREG1, APBB2, OXSR1, ATF5, FGL1, RRS1, RIN2, FAM3A, SF3B3, DFFA, DRG2,
RPL38, MARK2, PSMB1, PHB1, RAB5B, CD59, CCDC6, SNRPC, H4C3, WWP2, DMC1, EXT2, TRPC6, CLTA, PLOD3, INSR, RBL1, SOCS3, DNAJB4, DNM1, ABHD5, LGMN, ANGEL2, SNAP25, TRIP6,
ALDH7A1, BLM, PAFAH1B2, PDGFB, KLF10, SCFD1, RPS6KB1, NDUFAB1, PHTF2, FYN, RLF, MUTYH, MKLN1, NELFE, NUP133, IFIT1B, CEACAM5, NFKB2, KIF23, LIAS, TRIM32, GNG5, HEXA, JADE3, M6PR,
RPS12, MTG1, TTLL1, COX7A2P2, RAB30, ATP5F1D, CYP4F12, LAMB1, MEIS2, ARF6, RBMS2, ZMYM4, IBTK, PINK1, AKR1C1, RAB14, CFL1, MTFR1, NUDC, H4C13, PLA2G4A, PSMD9, FUBP3, RPL31, ASPHD1,
ABCD2, EIF2S3, COX7B, AKR1B15, NBN, PKN2, TIA1, IFITM2, RAB3GAP1, DDX3X, SUPT20H, SLC31A2, BAX, STAT6, ARFIP2, EVI2B, SCG2, CPEB3, RNASE4, PABPC1, SATB2, NUP98, LDHB, YTHDC2, SOD1,
CEP68, ZNF493, IGF2R, USP15, SLC19A2, DCC, EXOSC10, MORF4L2, THOC2, MEIS1, USP34, IDH3G, THUMPD1, ZNF23, GOSR2, RPLP0P6, SLC25A16, TAF15, TNR, RABL3, POLE3, DUSP10, ST7, PTMA, MKRN1,
SERPINA3, MAPK14, AKR1B1, CAD, ALDOC, GH1, ERBB3, MSMB, CDC23, CGGBP1, TRIM44, PROCR, VASP, NUP160, ATP5MGL, EREG, ZNF239, ACADVL, PPM1G, NPEPPS, NDUFA1, TNFRSF10C, CNKSR3, H3C15, CLASP1,
SRP54, H3C14, SMPD2, DUSP6, YWHAZ, TGFBR2, ADAM28, CS, EIF2S3B, NPR3, FMR1, TNFRSF10B, RAD21, MKNK1, PTGES3, POLD4, STAT1, OSMR, ALG3, SPP1, JMJD1C, ITGA10, NDUFS4, NFX1, FGF9,
NFE2, ANP32E, MCCC2, ACTN4, TAF10, USP6NL, TSPAN6, YWHAB, RAB11A, BIN1, AKAP8L, SFPQ, EXOSC7, EXO1, EPHA4, PPP1R11, SSRP1, CCDC69, CDC5L, CDC16, CD63, RNF113A, PSKH1, ATP6V0A2, SMG5,
NENF, BAG1, TFRC, PEPD, FKBP4, RPL22, IFI35, MTMR2, TLL2, RPS9, H4C11, ERF, BZW1, PARP2, PPP2R2A, LPP, SSR2, KIFAP3, NDUFB8, IL15, CDK7, EPAS1, PTTG1, SMARCA5, SLC17A3,
CALM2, SLC16A1, CENPB, RPS29, PRRG1, PARK7, COL5A2, NF1, CFH, HMBS, PSMC4, HSPA1A, MMP10, PLA2G4C, BRCA2, TRIM38, EIF4EBP1, CDKN2D, CES2, CYP24A1, RPS3, SCARB1, PPP2R1B, CCDC93, NR3C2,
ITCH, PPP1R12B, MGAT2, ATP5F1C, ID3, TOP3A, RGS5, SOCS2, CPSF6, KIF22, MBNL2, ENTPD6, VBP1, AP3S1, SEMA6A, NDUFAF1, NCLN, RPL37, RPA1, IER2, EGF, MAP4K2, OCRL, ITM2B, CDH19,
CAPN7, IL18, CNP, TERF1, ATP6V1B2, MDM4, BTN2A3P, RUVBL2, STAG2, TSC22D2, CELSR3, MED8, SEC23A, NRAS, RACK1, LMTK2, RAB11FIP2, DVL3, OAS1, ENSA, BCAS2, MFN1, ABCC2, MYO1D, CYP4F11,
DLD, PPBP, ASCC3, DGUOK, YAP1, UBR2, BMPR1B, MYDGF, ARHGAP1, ATP7A, UBE2H, EEF1A1, CDK2, MTMR3, LRRC41, ULK1, NR4A3, CLIC4, PRKCSH, IL17RA, ACTA2, C4BPA, KRT15, ETHE1, TTC3,
EFCAB14, PPID, ZNF600, RANGAP1, TRMT1, TIMM8A, CASP8, AKT2, TGFB3, PTTG2, YWHAH, STEAP1, EPS8, MKRN4P, FNDC3A, CAPZA2, MTF2, PPP1R3D, PCK2, CDC25A, CFB, TEP1, H3C13, FBL, FNBP4,
TXNDC9, H4C1, PSMA2, CASP4, OPHN1, R3HDM1, BICC1, MDH2, SCARB2, BLZF1, FRYL, SLC61A1, H4C4, MLLT1, DHX29, F2RL1, RABAC1, TRIO, MET, CHM, SMPDL3B, ACTL6A, RPL6, YIPF1, KHK,
MT1X, SH3GL1, GGCX, ECM1, MPC2, DSP, MTM1, PRR3, AKT3, ERBB2, KIFC1, NDUFS1, B4GALT4, TRIM21, SNAPC1, RRAGA, PEBP1, MRE11, IL1RAP, IPO7, ATP5F1B, OASL, POLD1, GPR176, MERTK,
TNFAIP6, TUBB, ROR1, ISG15, PFDN6, PIGB, UBQLN2, CUL7, ESPL1, ITGB3BP, SF3A2, RBBP8, PTS, HSD17B8, REEP1, ARPC3, DNAH7, RARS1, NOAZFP, ART1, PSMD6, GLRX, CAMTA1, CD68, SEMA3A,
RPS26, NAP1L1, NPTN, NUDT21, MLF2, POLR1F, NMI, NDUFS3, RUNX1, AP4E1, MRTFA, NR4A2, CRYAB, MAD2L1, PCMTD2, SELENOP, ATF1, SHOX2, IREB2, SLC25A14, CREBL2, CKS2, CD38, TSHR, HTR1D,
PLPP3, GALT, PEX11B, CCNA2, TMCC2, MPP2, NDUFS6, NFYC, UQCRB, HLF, MICB, SMAD3, RBM6, UCHL3, SFT2D2, TIPARP, PCBP1, MYCBP2, DPYSL3, CXCL1, DIAPH2, RNF4, ALDH5A1, STT3A, SSX2IP,
CDKL2, FH, CALCOCO1, GTF2B, ING3, CEP57, HMOX2, UBE4B, TMEM115, IL6R, TOR1B, PHTF1, MYO1E, FLNB, ADAM10, YWHAE, ANKRD40, H6PD, HAVCR1, TCF7L2, TMEM147, U2AF2, CXCL3, PAX2, PRKAB1,
ERCC2, CALCRL, CDC14A, ZNF324, RPL9, SENP6, AAMP, TRPC1, SPTLC1, LDOC1, RPL23A, ACAT1, PPP1CA, BNIP3L, CDC42EP4, AGPS, AGPAT1, ANKRD17, MRPS18B, CREM, ASH2L, SLC37A4, ITGA3, ZBTB17, ATP5PF,
GLG1, PHF14, GLI1, POLR2E, TYMS, FRG1, LAMC2, STX2, AGGF1, CLTB, SCNN1G, PSAP, RAD1, THBD, TTK, CP, COX7A2, BBX, INTS1, APOBEC3G, KLF12, EPS15, EEF1B2, H4C12, SLC39A14,
BRCA1, OTUB1, CCT4, GLO1, BTN2A1, MTRR, ANKRD26, PLAT, FUCA1, SRPX2, APBA3, NCOA6, NAP1L3, TMF1, ACTR1A, DPYD, CCNC, GRN, NME3, RELB, DDC, HMGCS1, TIMM17A, MAGED1, FGA,
KLHL9, APOBEC3H, NRTN, RANBP2, ATR, RPS16, ZNF45, RBMS1, ZNF202, RPL27, RBM10, GMFB, GDF10, KIF13B, HDAC1, ENDOG, STRN3, HNRNPDL, COIL, DCLRE1A, UQCRC1, GPX3, KPNA6, AKR1C3, ISG20,
CSNK2A3, H2AC4, LPIN1, IPO8, TAF5, PAK2, MRPL58, COL4A6, TMEM106C, DNAL4, ALDH4A1, RUVBL1, ING1, USP19, HSF2BP, IFNGR1, RFX5, MB, ZFYVE26, CSNK1A1, KLHL20, SLC35A1, STARD13, AIP, PCSK7,
RXYLT1, CXCL6, PSMD12, EEF1A1P5, GNS, ALDH9A1, TPMT, PSMB6, GRB7, RPS26P11, TNPO2, TIPRL, FEN1, NBR1, MTERF1, UQCRFS1, TRIM31, PLPBP, ALDH6A1, ATP6V1D, CDIPT, NUBP1, E2F6, USP11, RORA,
RPLP2, SLC4A7, CD2BP2, ECD, RPL11, LYN, XDH, GTF2F1, SF3A3, PHF20, DPY19L4, MDN1, IFITM3, SLPI, ATP5PO, PFN1, E2F4, ZNF710, DNAAF11, SAMHD1, CBL, NCSTN, BDKRB1, GANAB, FADS1,
TLE2, RPS27A, HLA-DOB, ARL6IP5, APAF1, SEC23B, CD80, FADS2, BTG2, ZBTB11, TNFSF9, PEMT, ETV1, DDX5, VAPA, PICALM, OLFML2B, NPHP1, PSMB4, UQCRH, SEC23IP, ZNF124, PCNA, CLTC, CDC25C,
BBLN, SLC38A6, VGF, DHCR24, FAM20B, CXCL2, PPRC1, UBE2A, CREB3, SEMA3E, CDR2L, LSM6, YME1L1, ZNF274, GDI2, ECH1, CYB5A, AHDC1, WASF1, RAB28, CCS, SSB, FUT1, UPK1B, IRX5,
SMURF2, PEX19, FNTA, GART, RFC3, PTTG3P, CRYZ, GORASP2, ERGIC3, DDAH2, JOSD1, PSMA4, SOX12, TARDBP, CREB5, BTN2A2, ZC3HAV1, SLC16A2, ZNF136, SMARCB1, ETV3, PCBP2, HAX1, NUP214, USP12,
PSMD1, SCYL3, PRNP, SETX, PCDH9, ACYP2, H4C14, CDC27, CUL5, RBMX2, ECE2, PPFIBP1, RHOBTB2, SYMPK, LSM2, SEC24D, MICA, CBR1, PUM3, SUB1, ABLIM3, ZPR1, CALM3, SNRPGP15, GGPS1,
CCT6A, LMAN2, EPM2A, SART3, PIGK, COQ9, SNTB2, BMP1, DNTTIP2, MCM5, DNAJC3, SFRP1, LCMT2, PSMB3, CLOCK, PAPSS1, ASXL1, CALD1, FBN1, EYA4, UBE2V2, KIF5B, BET1, GSTP1, BSG,
ATP5ME, AP3B2, MTHFS, DYNLT3, PSMC1, CEP250, DMXL2, PCLAF, PSG9, MAPRE1, HRH1, RALB, RPP30, NR2F1, CDKN1B, ZNF267, RBBP6, IGHMBP2, DTD1, STAMBP, ZSCAN26, DHX9, GTF2E1, CPD, H4C6,
RPS4X, KBTBD2, TRPA1, TMED2, CEP170, NUDT13, SUPV3L1, F2RL2, NCOA3, ZFYVE16, SETBP1, CRADD, NRCAM, CYB5B, R3HCC1, SLC10A3, H1-4, TXNL1, MRPS11, ITGB5, NAPG, CDKN1C, B2M, PIAS1, MYBPC1,
APOBEC3F, ANXA6, EIF2AK2, ACTR1B, OSBPL8, STX8, SLC16A4, MCRS1, PSIP1, TPD52L1, TUBGCP3, PRKAB2, BCL2A1, PDCD11, MR1, ZHX2, MLF1, BNIP2, KIN, RDX, ZNHIT3, AZIN1, PPIL6, SCAMP1, ACOT8,
TNFAIP3, CRTC1, IDS, UBB, AFF1, MAP3K13, EFNB1, OAZ1, SLC7A11, TAF11, RAB5A, SLC17A1, GRK5, RPS19, NFKBIL1, PSG3, ATXN1, NFKBIA, SETD2, ADAR, DLG4, DHX8, PDLIM5, APOBEC3B, RPL36AL,
IGF2BP3, LANCL1, ME2, SFRP4, SP110, DHX38, CACNB1, H4C9, DAB2, AP3B1, ATP6V1H, CSHL1, MKI67, LAMA3, SYT1, FER, TMEM94, POR, PIAS4, CTSS, H2AZ1, ILRUN, KIAA0753, AREL1, EEF2,
STAT2, ENTPD4, TMPO, GPR19, PARP4, DZIP1, RPS24, GH2, WBP1L, EPB41L2, MNAT1, NFKBIE, RND1, TMCC1, SMNDC1, PIGL, GFPT1, SSNA1, NR5A2, VAMP8, SOX4, XPO6, GSR, NDUFA9, CHD8,
PRDX3, PAICS, MAPRE3, ASCC2, WDR45, PCDHB12, AP2S1, YKT6, SLC36A1, BAG2, PRPS1, TNS2, CCN2, MAP3K5, AURKB, PDXK, PWP1, RPL29, MCM6, ACACA, TPR, ANXA13, PABPC3, APOBEC3D, LSM4,
BUB1B, NPM3, SCRN1, CYLD, LPXN, STX12, NFATC4, POLR2F, MT2A, MLH1, TAF13, KDELR2, VPS52, HEXIM1, PPAT, PJA2, MRPS31, CLBA1, SAXO6, CD8A, CRK, PSG4, NRIP1, HBP1, BUB3,
UPF1, TTF2, CIITA, SNX3, ZNF670, ENTPD5, AKAP11, RAB13, UPF2, JAK1, ESR2, ZBTB33, SETDB1, OSBP, PHKA1, H2BC13, RPS20, MED6, RNF6, POLR3F, SUOX, ADSL, HTATSF1, E2F3, TFDP2,
YIPF2, ATP5MC3, YPEL1, RUFY3, IFIT2, SLC14A2, SFI1, BUD23, PPP4C, NARS1, STEAP1B, DYNC1I1, TOE1, DYNC2LI1, NUFIP1, TMEM63A, PTPN13, EIF4G1, IRX3, IKBKE, DHPS, TFPI, ZWINT, PPM1H, RAD50,
GET1, KIF2C, RASA1, SKIC8, RTN4, PHGDH, MFAP1, DNAJC9, ZKSCAN1, DDX19B, PAK5, PSMB9, PEX12, H1-2, TMEM109, OSBPL1A, STAM, PEX14, ATP2B4, ETFDH, CALCOCO2, ARL1, BIRC2, TSPYL2, H2AC8,
STIL, ZNF3, TMED5, ALOX5AP, CXCL5, IFIT1, PIK3CA, ZNF212, PPIF, GHITM, SP100, PML, CASP5, PLP2, GCH1, PLS3, CEACAM7, HSD17B6, PPP1R2, RHOQ, SEPHS2, DST, UROS, NCKAP1, COLGALT2,
VTN, PLK4, MEF2A, TAF6L, GTF2H4, LAMP1, ID1, TDRD7, DEFB1, IRF7, WWOX, SNRPG, ZNF646, ADM, PIK3C3, CSH1, CFD, PHYH, SDHD, MAP2K3, PFDN1, PRDM1, AR, IRF3, ZNRD2,
ROCK2, PPP3R1, RCHY1, ANAPC13, EMP3, HNMT, ERAL1, MAPKAP1, JADE2, FXR2, MLH3, ARHGEF18, ATG4A, NONO, EXTL2, METAP2, H3C2, COPS5, HDAC6, RPL14, SC5D, PTPRG, CLCN3, SPHK2, TFCP2,
UQCRHL, EBP, ASF1A, RAB29, TBCE, CD2AP, NKTR, AKR1C2, ATP5MG, CFLAR, PSME2, PTOV1, UBL3, LMO1, PSME1, HCCS, TLN1, NEU3, PSG6, BARD1, GNA13, TNFRSF10D, DHRS3, PPP2R5C, SRP19,
CCL2, PSMC2, AP1S1, TRIM26, GCLM, HMGN3, RRN3, YTHDC1, PSG8, ZNF76, NMT1, KRT8, IFRD1, ARMC8, SOCS1, CHN1, ARHGAP11A, TAF1A, DDX46, TSN, POU3F2, ACSM3, CSNK2A1, RAD51AP1, CRTAP,
AKR1C4, PRPF3, MTIF2, PSG7, ID2, RBMX, NXF1, GATA3, ENPP4, SDC2, SNRPD3, MTMR4, RPL23, KATNB1, RPLP0, DAXX, PPP1R2P1, MAP3K8, SNAP23, HOXD8, ANXA1, SEC22B, TM9SF2, RDH11, CHMP2A,
HIF1A, H4C15, VPS11, PLSCR1, H4C5, SRRM2, UFD1, DXO, NCOA4, ACTR2, CCNF, RFX1, EPM2AIP1, GABPA, PPP1R2B, SUCLG2, BCL11A, PCDHB11, KHDRBS1, METTL1, GGH, SPRY1, SNRPB2, RBMS3, RB1CC1,
AGA, CNOT1, UCK2, RPS11, IQGAP2, BTC, NET1, DDB2, CDK5R2, FGB, LEPR, CCNI, RAB11B, PEX13, ABLIM1, SMAD4, UVRAG, RNF41, ATP6V0A1, NUP205, LCN2, CEACAM6, RFC5, MTAP, PDCD2,
THBS1, SLC11A2, UROD, IL12A, CCT2, ZNF207, TGFB2, CHUK, PAPPA, SSBP1, RPS8, COX6B1, CBLB, PHKG2, PRPF40A, BTAF1, PAFAH1B3, NPC1, DNAJC11, DNMBP, MBD4, ARMCX6, HIRIP3, RYK, SSR1,
IFIH1, PLXND1, PTPRH, DAD1, CBR4, RPL4, RBM19, STK35, FTSJ1, POLRMT, SIX1, UBE2G1, MMP7, ATP6V1F, PPP1R8, ADD2, DHX16, TNFRSF10A, WARS1, IER3, RPL5, EPRS1, DOCK4, DGKA, KSR1,
LAMP2, ATF6, PMAIP1, BCL2L1, AASS, ANKRD46, KATNA1, PSMA3, PIGA, TRIM23, MAP2K1, ODC1, EMX1, ARIH2, BAZ2A, GTF2H1, TAP1, UBE2B, TUSC2, TXNIP, NLE1, LDHA, KIAA0586, CYP3A5, LRPPRC,
LLGL1, HLA-DMB, XRCC5, H4C2, ATRX, PPP3CC, CEACAM1, ZNF189, CDC7, ZFP36L1, USF2, NTRK3, ATP2A3, LRRC8B, TPP1, CCN5, SRPK1, COX5B, IMPDH2, SMARCD1, GTF2F2, RPL30, BCKDHB, KIF1B, ARNT,
CSTF2T, UBE3B, OTUD3, CCT5, PDK2, ZNF652, TFEC, NDUFB5, H1-3, PRAF2, TOMM20, TARS1, MIPEP, NEO1, CEP164, CCNT2, HAT1, SSBP2, CSH2, MECP2, RRAGB, ZNF384, SNX4, STK38L, H2BC11,
TTLL4, UQCRFS1P1, EIF4B, ETV6, SCP2, SIAH2, KRT4, CCDC86, LSM1, MCC, VRK2, PCGF1, DOCK1, CD40, MAPK1, TIAL1, ATP10D, USP33, RPS18, RPL34, GLIPR1, ABCB7, MRPL3, BRAF, LGALS3BP,
SLC4A2, MAP3K11, XPA, NUP50, GADD45B, IARS1, SAR1A, AKR1B10, H4C16, GNG5B, ZNF205, PSMD10, MARCKS, TTYH2, CTNNA1, JRKL, UMPS, SUCO, IL6, SON, FOSL1, HSPA5, TNFRSF1A, SRPK2, MSX2,
RPL36A, PRPF31, SCD, NDUFA5, CACYBP, ACO1, POU2F1, GOLGA1, IRF2, RPS6, DBI, CEP350, GRB2, NDRG1, ITPR2, TTF1, TAPBP, PIK3R3, ACTN1, FAM32A, EIF2B4, BTBD3, COASY, PRKD2, COPB2,
CLNS1A, ACVR1, BLMH, CALR, SERPINE1, UCHL1, DLG2, RRAS, MFGE8, HOXB5, IDH3A, ZNF451, ERCC1, GPD1L, RARG, CASC3, ACSL3, OAT, NR6A1, ACTR3, ARID4B, WDR46, FOXA1, MAP2K5, GM2A,
HAS2, METTL3, FOXM1, TAP2, SRGAP3, SNRPE, DEDD, HOXB13, MPZL1, FECH, PIGO, PSG1
